microRNA set: mir-181
Species: Mus musculus
Database: miEAA, miRBase Family precursor

microRNAs (6):
mmu-mir-181a-1, mmu-mir-181a-2, mmu-mir-181b-1, mmu-mir-181b-2, mmu-mir-181c, mmu-mir-181d
